Organism: Mus musculus
Source: Gene Ontology annotations
Aspect: biological process
Evidence codes: IEA electronic annotation; IMP mutant phenotype; TAS traceable author statement

Genes annotated directly (6):
- Setd2 (SET domain containing 2): acts upstream of or within, IMP PMID:20133625
- Sgcd (sarcoglycan, delta (dystrophin-associated glycoprotein)): acts upstream of or within, IMP PMID:10481911
- Vegfa (vascular endothelial growth factor A): involved in, IEA
- Hey2 (hairy/enhancer-of-split related with YRPW motif 2): acts upstream of or within, IMP PMID:20619341
- Smad6 (SMAD family member 6): involved in, TAS PMID:20299672
- Tgfbr3 (transforming growth factor, beta receptor III): involved in, TAS PMID:20299672

Further genes annotated to more specific terms (26):
- Ace (angiotensin I converting enzyme)
- Angpt1 (angiopoietin 1)
- Arid2 (AT-rich interaction domain 2)
- Ctnnb1 (catenin beta 1)
- Epo (erythropoietin)
- Epor (erythropoietin receptor)
- Fgf1 (fibroblast growth factor 1)
- Fgf2 (fibroblast growth factor 2)
- Fgf9 (fibroblast growth factor 9)
- Fgfr1 (fibroblast growth factor receptor 1)
- Fgfr2 (fibroblast growth factor receptor 2)
- Gata4 (GATA binding protein 4)
- Hand2 (heart and neural crest derivatives expressed 2)
- Lrp2 (low density lipoprotein receptor-related protein 2)
- Notch1 (notch 1)
- Nrp1 (neuropilin 1)
- Pbrm1 (polybromo 1)
- Pdgfrb (platelet derived growth factor receptor, beta polypeptide)
- Prok2 (prokineticin 2)
- Rxra (retinoid X receptor alpha)
- Sec24b (SEC24 homolog B, COPII coat complex component)
- Shh (sonic hedgehog signaling molecule)
- Spred1 (sprouty protein with EVH-1 domain 1, related sequence)
- Tbx1 (T-box 1)
- Tgfbr1 (transforming growth factor, beta receptor I)
- Zfpm2 (zinc finger protein, multitype 2)

GO term: coronary vasculature morphogenesis
The process in which the anatomical structures of blood vessels of the heart are generated and organized. The blood vessel is the vasculature carrying blood.
Identifier: GO:0060977
Synonyms: cardiac blood vessel morphogenesis; cardiac vasculature morphogenesis; coronary blood vessel morphogenesis; heart blood vessel morphogenesis; heart vasculature morphogenesis
Parent terms: is a blood vessel morphogenesis; part of coronary vasculature development
Child terms with annotated genes: coronary vein morphogenesis (2); angiogenesis involved in coronary vascular morphogenesis (7); vasculogenesis involved in coronary vascular morphogenesis (16); coronary artery morphogenesis (10)
